GO term: programmed cell death
Species: Sus scrofa
Database: Gene Ontology annotations
Description: A process which begins when a cell receives an internal or external signal and activates a series of biochemical events (signaling pathway). The process ends with the death of the cell.
Identifier: GO:0012501
Parent terms: is a cell death
Child terms with annotated genes: apoptotic process (268); programmed cell death involved in cell development (1); autophagic cell death (3); cornification (5); programmed necrotic cell death (17); programmed cell death in response to reactive oxygen species (2); granzyme-mediated programmed cell death signaling pathway (8); pyroptotic cell death (4); mitochondrial outer membrane permeabilization involved in programmed cell death (7)
Aspect: biological process
Evidence codes: IBA biological aspect of ancestor; IEA electronic annotation

Genes annotated directly (2):
- HTRA1 (HtrA serine peptidase 1): involved in, IBA
- HTRA2 (HtrA serine peptidase 2): involved in, IBA

Genes annotated directly: involved in, IEA (8):
CASP2, A0A4X1T5V1, PRICKLE1, IRF3, PJVK, GSDME, PKM, TRAF2

Further genes annotated to more specific terms (295):
A0A5G2QRP7 A0A8W4FJ75 ACVR1B ACVR1C AEN AIFM1 AIFM2 AIFM3 ALKBH7 APAF1 ATCAY ATF2 ATF4 ATG3 ATM ATN1 BABAM2 BAD BAG3 BAG6 BAK1 BAX BBC3 BCL10 BCL2L1
BCL2L10 BCL2L11 BCL2L13 BCL2L14 BCL2L2 BID BIRC2 BIRC6 BLCAP BLOC1S2 BMF BNIP1 BNIP3 BNIP3L BNIPL BOK BRAT1 BRSK2 C19orf12 CAPN10 CASP10 CASP3 CASP6 CASP7 CASP8
CASP8AP2 CASP9 CCAR2 CD70 CDIP1 CDKN1A CDKN2D CECR2 CERS3 CHAC1 CHEK2 CIB1 CIDEA CIDEB CIDEC CLEC7A CLU COA8 CTF1 CTSC CTSD CTSH CUL1 CUL3 CYFIP2
CYLD CYP1B1 DAB2IP DAP DAP3 DAPK1 DAPK3 DAPL1 DAXX DDIT4 DDX3X DDX47 DEDD DELE1 DFFA DFFB DIABLO DICER1 DIDO1 DMPK DNASE1L3 DNASE2 DNASE2B DYRK2 E2F1
EDNRA EMP1 EMP2 EMP3 ENDOG EP300 EPHA2 ERBB3 ERBB4 ERN2 ERO1A EXOG F1SGS2 F1SV36 F1SV37 FADD FAM162A FAP FAS FASLG FASTKD2 FGD4 FGFR3 FNIP2 FOXL2
FOXO1 G0S2 GAPDH GLI3 GRAMD4 GSDMD GSK3A GSKIP GZMA GZMB HIC1 HINT1 HIP1 HIP1R HIPK1 HIPK2 HSPD1 IER3 IFI6 IFNG IKBKE IL12A IL18 IL1A IL6
INHBA IPMK IRF1 ITGAV ITPK1 ITPR1 JMY KAT5 KDSR KREMEN1 KRT1 KRT10 KRT2 LAMP1 LAPTM5 LMTK1 LOC100624226 LOC100737977 LONRF2 MAP3K5 MARCKS MDM2 MELK MLKL MLLT11
MYBBP1A MYC MYD88 NAE1 NFKBIZ NGF NGFR NINJ1 NKX3-1 NME1 NODAL NOTCH2 NPR2 NR3C1 NSG1 NUDT2 OGT P2RX4 P2RX7 PAK5 PARP1 PAWR PBLD PDCD10 PDCD2L
PDCD6 PDE3A PDK2 PGAM5 PHLDA3 PIDD1 PLSCR1 PLSCR3 PMAIP1 PML PMP22 POU2F2 POU4F1 PPARD PPIA PPIF PPP1R13B PRF1 PRKDC PTGIS PTPMT1 RB1 RELT RHOT2 RIPK1
RIPK2 RIPK3 RNF152 RNF41 RPS27L RRP8 RYR2 SAV1 SCRIB SELENOK SGPL1 SH3GLB1 SHH SIK1 SIX3 SLC1A1 SLIT2 SLIT3 SMAD4 SNW1 SPG7 SRGN STK11 STK24 STK4
STPG1 SYK TAOK1 TCHP TFPT TGFB1 TGFB2 TGM1 TLR3 TM2D1 TMEM109 TMEM117 TMEM238L TNF TNFRSF1A TNFRSF1B TNFRSF9 TNFSF12 TOP2A TOPORS TP53 TP53BP2 TP53I3 TP53INP1 TP63
TP73 TRADD TRAF7 TRPC5 TRPM7 TSC2 UBE4B VDAC1 VDAC2 VPS35 VPS54 XKR4 XKR6 XKR7 XKR8 ZBP1 ZDHHC18 ZDHHC3 ZNF622 ZPR1
